# Capappa

Organism: Caenorhabditis elegans
Source: Alliance of Genome Resources curated wild-type expression

Embryonic cell of pedigree Capappa.

Genes expressed here (2):
- hlh-1 (Myoblast determination protein 1 homolog): (Nematoda Life Stage, RNA in situ) PMID:7607073; (Nematoda Life Stage, immunohistochemistry) PMID:2175254
- pha-1 (F-box domain-containing protein;FTH domain-containing protein): (Nematoda Life Stage, in situ reporter) PMID:7607088

Identifier: WBbt:0006538
Parent terms: is a body wall muscle cell from C lineage; is a embryonic cell; is a VML muscle
